# LINC02038

Organism: Homo sapiens
Source: Enrichr library lncHUB lncRNA Co-Expression
Set type: genes whose expression correlates most with the named gene across public RNA-seq samples
Resource: https://amp.pharm.mssm.edu/lnchub/

Genes (100):
- ABCC3 (ATP binding cassette subfamily C member 3)
- ABHD17C (abhydrolase domain containing 17C, depalmitoylase)
- ACSL5 (acyl-CoA synthetase long chain family member 5)
- ADAP1 (ArfGAP with dual PH domains 1)
- ANKRD40CL (ANKRD40 C-terminal like)
- ANKS4B (ankyrin repeat and sterile alpha motif domain containing 4B)
- ANXA10 (annexin A10)
- ANXA11 (annexin A11)
- ARL14 (ARF like GTPase 14)
- ATP8B1 (ATPase phospholipid transporting 8B1)
- B3GNT3 (UDP-GlcNAc:betaGal beta-1,3-N-acetylglucosaminyltransferase 3)
- BAIAP2L2 (BAR/IMD domain containing adaptor protein 2 like 2)
- BCL2L14 (BCL2 like 14)
- BCL2L15 (BCL2 like 15)
- BTNL8 (butyrophilin like 8)
- C1orf210 (chromosome 1 open reading frame 210)
- CALML4 (calmodulin like 4)
- CAPN5 (calpain 5)
- CARMIL1 (capping protein regulator and myosin 1 linker 1)
- CASP10 (caspase 10)
- CCDC68 (coiled-coil domain containing 68)
- CD2AP (CD2 associated protein)
- CGN (cingulin)
- CLDN18 (claudin 18)
- CLDN23 (claudin 23)
- CLINT1 (clathrin interactor 1)
- COX19 (cytochrome c oxidase assembly factor COX19)
- CTSE (cathepsin E)
- CYP2S1 (cytochrome P450 family 2 subfamily S member 1)
- CYSTM1 (cysteine rich transmembrane module containing 1)
- DNMBP (dynamin binding protein)
- DOK4 (docking protein 4)
- EPS8L3 (EPS8 signaling adaptor L3)
- F2RL1 (F2R like trypsin receptor 1)
- FA2H (fatty acid 2-hydroxylase)
- FAM120A (family with sequence similarity 120 member A)
- FER1L6 (fer-1 like family member 6)
- FUT2 (fucosyltransferase 2 (H blood group))
- FUT4 (fucosyltransferase 4)
- FZD5 (frizzled class receptor 5)
- GALNT4 (polypeptide N-acetylgalactosaminyltransferase 4)
- GATA6 (GATA binding protein 6)
- GCNT3 (glucosaminyl (N-acetyl) transferase 3, mucin type)
- GMDS (GDP-mannose 4,6-dehydratase)
- GPR35 (G protein-coupled receptor 35)
- HNF4G (hepatocyte nuclear factor 4 gamma)
- INAVA (innate immunity activator)
- KCNE3 (potassium voltage-gated channel subfamily E regulatory subunit 3)
- KCNK5 (potassium two pore domain channel subfamily K member 5)
- KLF3 (KLF transcription factor 3)
- LGALS4 (galectin 4)
- LIPH (lipase H)
- LLGL2 (LLGL scribble cell polarity complex component 2)
- LRP10 (LDL receptor related protein 10)
- LRRC66 (leucine rich repeat containing 66)
- MCU (mitochondrial calcium uniporter)
- MGAM2 (maltase-glucoamylase 2 (putative))
- MISP (mitotic spindle positioning)
- MST1R (macrophage stimulating 1 receptor)
- MUC13 (mucin 13, cell surface associated)
- MUC3A (mucin 3A, cell surface associated)
- MYH14 (myosin heavy chain 14)
- MYO1A (myosin IA)
- MYO7B (myosin VIIB)
- PARP4 (poly(ADP-ribose) polymerase family member 4)
- PCDH1 (protocadherin 1)
- PGCKA1 (PDCD10 and GCKIII kinases associated 1)
- PIP5K1B (phosphatidylinositol-4-phosphate 5-kinase type 1 beta)
- PLA2G10 (phospholipase A2 group X)
- PLEKHA7 (pleckstrin homology domain containing A7)
- PLS1 (plastin 1)
- POF1B (POF1B actin binding protein)
- PRR15L (proline rich 15 like)
- PTPRH (protein tyrosine phosphatase receptor type H)
- RAB19 (RAB19, member RAS oncogene family)
- RBM47 (RNA binding motif protein 47)
- RFLNA (refilin A)
- SACK1E (scaffolding CK1 anchoring protein E)
- SDCBP2 (syndecan binding protein 2)
- SEL1L3 (SEL1L family member 3)
- SEMA4G (semaphorin 4G)
- SGPP2 (sphingosine-1-phosphate phosphatase 2)
- SHROOM3 (shroom family member 3)
- SLC67A2 (solute carrier family 67 member 2)
- SLC9A1 (solute carrier family 9 member A1)
- SMAGP (small cell adhesion glycoprotein)
- SULT1B1 (sulfotransferase family 1B member 1)
- TJP3 (tight junction protein 3)
- TMC5 (transmembrane channel like 5)
- TMEM238L (transmembrane protein 238 like)
- TMEM45B (transmembrane protein 45B)
- TNFRSF11A (TNF receptor superfamily member 11a)
- TOR4A (torsin family 4 member A)
- TRNP1 (TMF1 regulated nuclear protein 1)
- TSPAN8 (tetraspanin 8)
- VIL1 (villin 1)
- VILL (villin like)
- VSIG1 (V-set and immunoglobulin domain containing 1)
- XK (X-linked Kx blood group antigen, Kell and VPS13A binding protein)
- ZFPM1 (zinc finger protein, FOG family member 1)
